Organism: Homo sapiens
Source: Harmonizome dataset GO Cellular Component Annotations 2023
Set type: cellular component
Association: gene-cellular component associations from curated gene annotations
Measurement: association by literature curation

Genes (15):
ACTL6A, INO80D, YY1, MCRS1, INO80C, INO80E, INO80, INO80B, TFPT, ACTR5, RUVBL2, RUVBL1, UCHL5, ACTR8, NFRKB

Gene set: Ino80 complex
A multisubunit protein complex that contains the Ino80p ATPase; exhibits chromatin remodeling activity and 3' to 5' DNA helicase activity. (Gene Ontology, GO_0031011)
Link: http://amigo.geneontology.org/amigo/term/GO:0031011
